Organism: Schizosaccharomyces pombe
Source: Gene Ontology annotations
Aspect: biological process
Evidence codes: EXP inferred from experiment; IBA biological aspect of ancestor; IDA direct assay; IEA electronic annotation; IMP mutant phenotype; NAS non-traceable author statement

Genes annotated directly (20):
- apc13 (anaphase-promoting complex TPR lobe accessory factor Apc13): involved in, IMP PMID:12477395; NAS PMID:12477395; IBA
- hcn1 (anaphase-promoting complex TPR lobe accessory factor subunit Hcn1/Apc12): involved in, NAS PMID:12477395; IEA
- srw1 (substrate-specific mitotic G1 APC coactivator Srw1/Ste9): involved in, IDA PMID:21389117; IMP (happens during meiotic metaphase II) PMID:21389117; IBA; IEA
- cut20 (anaphase-promoting complex platform subcomplex scaffold WD repeat subunit Apc4/Cut20): involved in, IMP PMID:10082519; NAS PMID:12477395; EXP PMID:21389117; IEA; 1 more
- nuc2 (anaphase-promoting complex TPR lobe subcomplex subunit Apc3): involved in, NAS PMID:12477395; IBA
- apc5 (anaphase-promoting complex platform subcomplex scaffold TPR subunit Apc5): involved in, NAS PMID:12477395; IBA
- fzr3 (meiotic fizzy-related APC coactivator Fzr3): involved in, IDA PMID:21389117; IMP (happens during meiotic metaphase II) PMID:21389117; IBA; IEA
- cut4 (anaphase-promoting complex platform subcomplex scaffold subunit Apc1): involved in, NAS PMID:12477395; IMP (has input cdc13) PMID:8918880; IBA
- pop1 (cullin 1 adaptor protein Pop1): involved in, IMP PMID:14970237
- apc14 (anaphase-promoting complex subunit Apc14): involved in, IMP PMID:12477395; NAS PMID:12477395; EXP PMID:28366744
- slp1 (ubiquitin ligase Slp1): involved in, IDA (has input mes1) PMID:18331722; IDA (has input cdc13) PMID:18331722; IDA (has input mes1) PMID:21389117; IMP (happens during meiotic anaphase I; has input mes1) PMID:21389117; 4 more
- apc10 (anaphase-promoting complex substrate recognition subunit Apc10): involved in, NAS PMID:12477395; IMP PMID:9736616; IEA; IBA
- apc2 (anaphase-promoting complex cullin family subunit Apc2): involved in, NAS PMID:12477395
- ubc11 (ubiquitin-conjugating enzyme E2-C Ubc11): involved in, IBA
- apc11 (anaphase-promoting complex ubiquitin -protein ligase E3 subunit Apc11): involved in, NAS PMID:12477395; IEA
- cut9 (anaphase-promoting complex TPR lobe subcomplex subunit Cut9/Apc6): involved in, NAS PMID:12477395; IMP PMID:8632802; IBA
- cut23 (anaphase-promoting complex TPR lobe subcomplex subunit Apc8): involved in, NAS PMID:12477395; IBA
- fzr2 (meiotic fizzy-related APC coactivator Fzr2): involved in, IDA PMID:21389117; IDA (has input mes1) PMID:21389117; IMP (happens during meiotic metaphase II) PMID:21389117; IBA; 1 more
- apc15 (anaphase-promoting complex platform subcomplex scaffold subunit Apc15): involved in, IMP PMID:12477395; NAS PMID:12477395; IMP PMID:28366744; IEA
- mfr1 (ubiquitin ligase Mfr1): involved in, IMP (has input cdc13) PMID:11493649; IDA PMID:21389117; IBA; IEA

Complexes and other annotated entities (1):
- Anaphase-promoting complex: involved in, NAS PMID:12477395

GO term: anaphase-promoting complex-dependent catabolic process
The chemical reactions and pathways resulting in the breakdown of a protein or peptide by hydrolysis of its peptide bonds, initiated by the covalent attachment of ubiquitin, with ubiquitin-protein ligation catalyzed by the anaphase-promoting complex, and mediated by the proteasome.
Identifier: GO:0031145
Synonyms: anaphase-promoting complex-dependent proteasomal ubiquitin-dependent protein breakdown; anaphase-promoting complex-dependent proteasomal ubiquitin-dependent protein catabolic process; anaphase-promoting complex-dependent proteasomal ubiquitin-dependent protein catabolism; anaphase-promoting complex-dependent proteasomal ubiquitin-dependent protein degradation; APC-dependent proteasomal ubiquitin-dependent protein catabolic process; APC-dependent proteasomal ubiquitin-dependent protein catabolism
Parent terms: is a proteasome-mediated ubiquitin-dependent protein catabolic process
